regulation of chromosome condensation (GO:0060623)
Drosophila melanogaster, FlyEnrichr library GO Biological Process GeneRIF Predicted zscore

Set type: genes predicted for the term from their co-expression with genes already linked to it

Genes (13):
- ADD1 (ADD domain-containing protein 1)
- asl (asterless)
- BubR1 (Bub1-related kinase)
- Chro (Chromator)
- CoRest (CoRest)
- dup (double parked)
- Klp67A (Kinesin-like protein at 67A)
- Mgtor (Megator)
- mu2 (mutator 2)
- nito (spenito)
- polybromo (polybromo)
- rig (rigor mortis)
- Top2 (Topoisomerase 2)
